Disease: Postoperative delirium
Species: Homo sapiens
Database: DisGeNET, all sources
UMLS: C4721772
Class: Mental or Behavioral Dysfunction

Score below 0.1, mostly text-mined (42):
CRP, APOE, ACHE, ALB, IL6, ARSA, BCHE, CALM1, CALM2, CALM3, KRIT1, CAMKMT, BDNF, CAT, COMT, CPB1, FCGR3A, FCGR3B, GFAP, IL1B, IL10, MAP6, MTNR1B, NEFL, PTGS2,
S100A12, S100B, SGCA, SNCA, TNF, TXN, UCHL1, USP9X, PLA2G15, VAC14, ACSS2, MEG8, ACCS, GRIN3A, BTBD8, MIR146A, MIR181C
